GO term: regulation of ATP citrate synthase activity
Species: Danio rerio
Database: Gene Ontology annotations
Description: Any process that modulates the frequency, rate or extent of ATP citrate synthase activity.
Identifier: GO:2000983
Synonyms: regulation of acetyl-CoA:oxaloacetate acetyltransferase (isomerizing; ADP- phosphorylating) activity; regulation of acetyl-CoA:oxaloacetate acetyltransferase (isomerizing; ADP-phosphorylating); regulation of adenosine triphosphate citrate lyase activity; regulation of ATP citrate (pro-S)-lyase activity; regulation of ATP-citrate (pro-S)-lyase activity; regulation of ATP-citrate (pro-S-)-lyase activity
Parent terms: is a regulation of transferase activity
Aspect: biological process
Evidence codes: IGI genetic interaction

Genes annotated directly (1):
- dnmt3ab (DNA methyltransferase 3 alpha b): acts upstream of or within, IGI with ZFIN:ZDB-CRISPR-210927-2, ZFIN:ZDB-GENO-221216-1 PMID:33478487
